Organism: Homo sapiens
Source: DisGeNET, all sources
Class: Disease or Syndrome

Score 0.1 to 0.3 (6):
ACAT1, DPYS, SLC2A1, TSEN2, C9orf72, TSEN54

Score below 0.1, mostly text-mined (1):
TRIP13

Disease: Extrapyramidal dyskinesia
UMLS: C1848528
